# Cappapp

Organism: Caenorhabditis elegans
Source: Alliance of Genome Resources curated wild-type expression

Embryonic cell of pedigree Cappapp.

Genes expressed here (2):
- hlh-1 (Myoblast determination protein 1 homolog): (Nematoda Life Stage, RNA in situ) PMID:7607073; (Nematoda Life Stage, immunohistochemistry) PMID:2175254
- pha-1 (F-box domain-containing protein;FTH domain-containing protein): (Nematoda Life Stage, in situ reporter) PMID:7607088

Identifier: WBbt:0006406
Parent terms: is a body wall muscle cell from C lineage; is a embryonic cell; is a DLL muscle
